# MCM3

Organism: Homo sapiens
Source: Harmonizome dataset Pathway Commons Protein-Protein Interactions
Set type: interacting protein
Association: protein-protein associations from low-throughput or high-throughput protein-protein interaction data
Measurement: association by data aggregation

minichromosome maintenance complex component 3. The protein encoded by this gene is one of the highly conserved mini-chromosome maintenance proteins (MCM) that are involved in the initiation of eukaryotic genome replication. The hexameric protein complex formed by MCM proteins is a key component of the pre-replication complex (pre_RC) and may be involved in the formation of replication forks and in the recruitment of other DNA replication related proteins. This protein is a subunit of the protein complex that consists of MCM2-7. It has been shown to interact directly with MCM5/CDC46. This protein also interacts with and is acetylated by MCM3AP, a chromatin-associated acetyltransferase. The acetylation of this protein inhibits the initiation of DNA replication and cell cycle progression. Two transcript variants encoding different isoforms have been found for this gene. [provided by RefSeq, Jul 2012] (NCBI Entrez Gene Database, 4172)

Genes (1729):
A1CF, AARS1, ABCE1, ABCF1, ABT1, ACACA, ACADM, ACAT1, ACLY, ACO2, ACOT13, ACOT9, ACOX1, ACSL5, ACSM3, ACTA1, ACTA2, ACTB, ACTBL2, ACTG1, ACTG2, ACTN1, ACTN4, ACTR1B, ACTR2,
ACTR3, ADD1, ADD3, AFDN, AFG3L2, AGBL1, AGFG1, AGL, AGO1, AGO2, AGO3, AHCY, AHNAK, AHSA1, AIFM1, AIMP1, AIMP2, AK2, AKAP1, AKAP8, AKR1C1, ALB, ALDH18A1, ALDH1B1, ALDH2,
ALDH3A2, ALDH8A1, ALDH9A1, ALDOA, ALDOC, ALKBH5, ALYREF, AMPD1, ANAPC1, ANAPC10, ANK2, ANKHD1, ANP32B, ANXA1, ANXA2, ANXA4, ANXA5, ANXA7, AP1G2, AP2A1, AP2A2, AP2B1, AP2M1, AP2S1, AP3B1,
AP3D1, APEX1, API5, APOB, APOBEC3B, APOBEC3C, APOE, APRT, ARAP1, ARCN1, ARF1, ARF5, ARF6, ARG1, ARHGAP21, ARHGEF1, ARHGEF2, ARHGEF6, ARL2, ARPC3, ARPC4, ARPC5L, ARR3, ARRB1, ARRB2,
ASCC3, ASF1A, ASNS, ASPH, ATAD3A, ATG3, ATG4A, ATG4B, ATG7, ATIC, ATM, ATP1A1, ATP1A2, ATP2A2, ATP5F1A, ATP5F1B, ATP5F1C, ATP5F1D, ATP5MG, ATP5PB, ATP5PD, ATP5PO, ATP6V1B2, ATR, ATRIP,
AUH, BAG2, BAG4, BAG6, BCAS2, BCKDHA, BCLAF1, BEND5, BLVRB, BMP2K, BMS1, BOLA2, BRIX1, BROX, BUB3, BUD23, BUD31, BYSL, BZW2, C18orf32, C19orf53, C1QBP, C8orf33, CACYBP, CAD,
CALD1, CALM1, CALML5, CALR, CAMK2D, CAMK2G, CAND1, CANX, CAP1, CAPN1, CAPRIN1, CAPZA1, CAPZA2, CAPZB, CARM1, CAT, CAVIN1, CAVIN3, CBR3, CBS, CBX3, CCAR1, CCDC124, CCDC180, CCDC86,
CCDC88C, CCL2, CCNA1, CCNA2, CCND1, CCNE1, CCT2, CCT3, CCT4, CCT5, CCT6A, CCT7, CCT8, CDC42, CDC45, CDC5L, CDC6, CDC7, CDK1, CDK13, CDK2, CDK2AP1, CDK3, CDK4, CDK7,
CDKN1A, CDKN1B, CELF1, CELF2, CEP43, CFAP410, CFL1, CHCHD1, CHD4, CHERP, CHLSN, CHTF18, CHTOP, CHUK, CIAO1, CIRBP, CIZ1, CKAP4, CKAP5, CKB, CLIC1, CLIC2, CLIC5, CLINT1, CLNS1A,
CLPB, CLTA, CLTB, CLTC, CLTCL1, CNBP, CNN2, CNN3, CNOT1, CNP, CNTN2, COA6, COASY, COBLL1, COL17A1, COLGALT1, COMT, COPA, COPB1, COPE, COPG2, COPRS, COPS5, COQ8A, CORO1B,
CORO1C, COX6C, COXFA4, CPAP, CPNE1, CPSF1, CPSF2, CPSF3, CPSF6, CPSF7, CPT1A, CRKL, CRYBG1, CSDE1, CSNK1A1, CSNK1A1L, CSNK2A1, CSNK2A2, CSNK2B, CSTA, CSTB, CSTF1, CSTF2, CSTF3, CTCF,
CTNNA1, CTNND1, CTPS1, CTSA, CTSD, CTSH, CTTN, CUL1, CUL2, CUL3, CUL9, CWF19L1, CYCS, CYFIP1, CYFIP2, CYP2C8, CYP4Z2P, DAB2, DAP3, DAPK1, DARS1, DARS2, DAXX, DAZAP1, DBF4,
DBN1, DBR1, DCD, DCTN1, DCUN1D1, DDB1, DDOST, DDRGK1, DDX1, DDX17, DDX18, DDX20, DDX21, DDX23, DDX24, DDX27, DDX28, DDX39B, DDX3X, DDX3Y, DDX41, DDX42, DDX46, DDX47, DDX5,
DDX50, DDX54, DDX55, DDX56, DDX6, DECR1, DECR2, DENND3, DGAT2L7P, DGKE, DGKZ, DHCR24, DHRS2, DHX15, DHX16, DHX30, DHX38, DHX57, DHX8, DHX9, DIAPH1, DIMT1, DIS3, DKC1, DLAT,
DLD, DNAAF4, DNAH1, DNAJA1, DNAJA2, DNAJA3, DNAJB1, DNAJC10, DNAJC13, DNAJC7, DNAJC9, DNM2, DNMT1, DOCK7, DOK1, DPM3, DPY30, DRG1, DSC2, DSG1, DSP, DTYMK, DUS3L, DUT, DYNC1H1,
DYNC1LI1, E2F1, ECH1, ECPAS, EDC4, EEF1A1, EEF1A2, EEF1B2, EEF1D, EEF1E1, EEF1G, EEF2, EFTUD2, EHHADH, EIF2AK4, EIF2S1, EIF2S2, EIF2S3, EIF3A, EIF3B, EIF3C, EIF3D, EIF3E, EIF3F, EIF3G,
EIF3H, EIF3I, EIF3K, EIF3L, EIF3M, EIF4A1, EIF4A3, EIF4B, EIF4E, EIF4G1, EIF4H, EIF5, EIF5A, EIF5A2, EIF5B, EIF6, ELAVL1, ELP1, EMD, EMG1, EML4, ENO1, ENO2, ENSA, EP300,
EPAS1, EPB41, EPB41L1, EPB41L2, EPDR1, EPN1, EPPK1, EPRS1, EPS15, EPS15L1, ERH, ERI1, ERLIN1, ERLIN2, ESD, ESF1, ESYT1, ESYT2, EWSR1, EXOSC1, EXOSC10, EXOSC2, EXOSC4, EXOSC5, EXOSC6,
EXOSC9, EZR, F7, F8, FAM120A, FAM91A1, FAR1, FARP1, FARS2, FARSA, FARSB, FASN, FASTKD2, FAU, FBL, FBXO25, FBXO6, FDFT1, FEN1, FERMT3, FGFBP1, FHOD1, FIP1L1, FKBP4, FKBP5,
FLCN, FLG, FLG2, FLNA, FLNB, FLNC, FLOT1, FLOT2, FMR1, FN1, FNIP1, FOXK1, FOXK2, FSCN1, FTSJ3, FUBP1, FUBP3, FUS, FXR1, FYCO1, FZR1, G3BP1, G3BP2, G6PD, GABARAP,
GABARAPL1, GABARAPL2, GALE, GALK1, GANAB, GAPDH, GAR1, GART, GCN1, GDI2, GEMIN4, GEMIN5, GFAP, GGH, GLA, GLO1, GLRX3, GLUD1, GMDS, GMPPA, GMPS, GNAI3, GNB1, GNB1L, GNL2,
GNL3, GOLGA7, GP1BB, GPATCH4, GPC4, GPC6, GPI, GPKOW, GRB2, GRB7, GRSF1, GRWD1, GSN, GSTK1, GSTO1, GSTP1, GTF2B, GTF2E1, GTF2E2, GTF2I, GTF3C1, GTF3C2, GTF3C4, GTF3C5, GTPBP1,
GTPBP10, GTPBP4, GUF1, GVINP1, GYG1, GYS1, H1-0, H1-1, H1-10, H1-2, H1-3, H1-4, H1-5, H2AC1, H2AC19, H2AC21, H2AC4, H2AZ2, H2BC11, H2BC12L, H2BC13, H2BC17, H2BC21, H2BC3, H3-3A,
H3-4, H4C6, HACD3, HADHA, HADHB, HARS1, HARS2, HAT1, HAUS1, HBG1, HBZ, HDAC1, HDAC2, HDAC5, HDLBP, HEATR1, HELLS, HEMGN, HERC2, HEXIM1, HEXIM2, HIF1A, HIP1, HK1, HK2,
HKDC1, HLA-B, HLA-C, HMGA1, HMGB1, HMGB2, HMGB3, HNF4A, HNRNPA0, HNRNPA1, HNRNPA2B1, HNRNPA3, HNRNPAB, HNRNPC, HNRNPCL1, HNRNPD, HNRNPDL, HNRNPF, HNRNPH1, HNRNPH2, HNRNPH3, HNRNPK, HNRNPL, HNRNPLL, HNRNPM,
HNRNPR, HNRNPU, HNRNPUL1, HNRNPUL2, HP1BP3, HPRT1, HPSE, HS2ST1, HSD17B10, HSD17B4, HSDL2, HSP90AA1, HSP90AA2P, HSP90AB1, HSP90AB2P, HSP90B1, HSPA1B, HSPA1L, HSPA4, HSPA4L, HSPA5, HSPA6, HSPA7, HSPA8, HSPA9,
HSPB1, HSPD1, HSPE1, HSPG2, HSPH1, HTATSF1, HUWE1, IARS1, IDI1, IFI16, IGF2BP1, IGF2BP2, IGF2BP3, IGF2R, IGHA1, IGHG2, IGHM, IGKC, IGKV1-5, IK, ILF2, ILF3, ILK, IMMT, IMP3,
IMPDH2, IPO4, IPO5, IPO7, IQCB1, IQGAP1, IQGAP2, IQGAP3, IQSEC1, IRS4, ITGA4, ITGA5, ITGAV, ITGB1, ITSN2, JUP, KANK2, KARS1, KBTBD6, KCNAB1, KCNAB2, KCNH2, KCTD12, KDM4A, KEAP1,
KHDRBS1, KHSRP, KIDINS220, KIF2A, KLHL12, KPNA2, KPNB1, KRT1, KRT10, KRT13, KRT14, KRT16, KRT17, KRT18, KRT2, KRT24, KRT27, KRT3, KRT31, KRT4, KRT5, KRT6A, KRT6B, KRT6C, KRT71,
KRT75, KRT76, KRT77, KRT78, KRT8, KRT82, KRT9, KYAT3, L3MBTL1, LAD1, LAMA5, LARP1, LARP4, LARS1, LAS1L, LASP1, LBR, LCP1, LDHA, LDHAL6A, LDHB, LEO1, LETM2, LGALS1, LGALS3BP,
LGALS7B, LGMN, LGSN, LIG3, LIMA1, LIN28B, LLGL1, LMNA, LMNB1, LONP1, LRBA, LRPPRC, LRRC47, LRRC59, LRRK2, LSM1, LSM12, LSM14A, LSM14B, LSM2, LSM3, LSM6, LSM7, LTV1, LUC7L,
LUC7L2, LUC7L3, LYAR, LYN, LYPLA1, LYPLA2, LYZ, LZTR1, MACF1, MACROD1, MAGED2, MAGT1, MAP1A, MAP1B, MAP1LC3A, MAP1LC3B, MAP1S, MAP4, MAP4K4, MAP7D1, MAPK1, MAPK6, MAPRE1, MARCKS, MARCKSL1,
MARK2, MARS1, MAT2A, MATR3, MAX, MCC, MCCC2, MCM10, MCM2, MCM3AP, MCM4, MCM5, MCM6, MCM7, MCM8, MCM9, MCMBP, MDH2, MDM2, MDN1, ME2, MED1, METTL1, MGME1, MGMT,
MIB1, MICU1, MICU2, MIF, MMP2, MMS19, MMS22L, MNDA, MOB1A, MOGS, MORF4L1, MORF4L2, MOV10, MPHOSPH10, MPO, MPP1, MPP2, MRE11, MRM1, MRPL11, MRPL12, MRPL13, MRPL15, MRPL18, MRPL40,
MRPL41, MRPL43, MRPL48, MRPL9, MRPS11, MRPS12, MRPS14, MRPS15, MRPS16, MRPS17, MRPS18B, MRPS18C, MRPS2, MRPS22, MRPS23, MRPS26, MRPS27, MRPS28, MRPS31, MRPS34, MRPS35, MRPS6, MRPS7, MRPS9, MRTO4,
MSH2, MSH5, MSH6, MSI2, MSN, MTAP, MTDH, MTFMT, MTHFD1, MTHFD1L, MTHFD2, MTREX, MYBBP1A, MYC, MYCBP2, MYH10, MYH9, MYL1, MYL12B, MYL4, MYL6, MYO18A, MYO1B, MYO1C, MYO1D,
NAA10, NAA15, NAA38, NACA, NAP1L1, NAPA, NAPG, NARS1, NARS2, NAT1, NAT10, NBR1, NCAPD3, NCBP1, NCLN, NCOA5, NCOA7, NDUFA2, NDUFA5, NDUFA9, NDUFB4, NDUFS1, NDUFS3, NDUFV2, NECAP2,
NEDD4, NEDD8, NEK1, NEK9, NELFA, NELFB, NELFCD, NELFE, NFATC2IP, NFKB1, NFKBIA, NHP2, NIF3L1, NIP7, NIPSNAP1, NIPSNAP2, NKRF, NKTR, NME1, NME2, NMT1, NOA1, NOB1, NOC2L, NOC3L,
NOC4L, NOLC1, NOM1, NOMO2, NONO, NOP10, NOP14, NOP16, NOP2, NOP53, NOP56, NOP58, NOP9, NOTCH1, NPLOC4, NPM1, NSMAF, NSRP1, NSUN2, NTPCR, NUCLEOLIN, NUDC, NUDT1, NUDT16L1, NUDT21,
NUP107, NUP133, NUP155, NUP160, NUP188, NUP205, NUP210, NUP214, NUP88, NUSAP1, NXF1, OAT, OGA, OGT, OLA1, ORC2, ORC3, ORC4, ORC5, P4HB, PA2G4, PABPC1, PABPC3, PABPC4, PABPN1,
PAFAH1B2, PAFAH1B3, PAICS, PAK2, PARK7, PARP1, PBXIP1, PCBD1, PCBP1, PCBP2, PCM1, PCMT1, PCNA, PDAP1, PDCD10, PDCD5, PDCD6, PDCD6IP, PDF, PDHA1, PDHB, PDIA3, PDIA6, PDLIM5, PDXK,
PECR, PEF1, PEG10, PEG3, PELP1, PES1, PFDN2, PFKFB3, PFKL, PFKP, PFN1, PFN2, PGAM2, PGAM5, PGD, PGK1, PGM3, PHB1, PHB2, PHF5A, PHGDH, PI4KA, PICALM, PIP, PIP4K2A,
PKM, PKP1, PKP3, PLCD3, PLEC, PLK1, PLOD1, PLOD3, PLRG1, PLS3, PMS2, PMVK, PNKP, PNO1, PNP, PNPLA6, POF1B, POFUT2, POLA1, POLA2, POLD1, POLD2, POLD3, POLDIP3, POLE,
POLE2, POLR1A, POLR1B, POLR1C, POLR1F, POLR1G, POLR2A, POLR2B, POLR2C, POLR2D, POLR2E, POLR2H, POLR2I, POLR3A, POLR3C, POLR3D, POLRMT, POP1, POP4, POP5, POTEKP, PPA1, PPAT, PPIA, PPID,
PPIG, PPIH, PPIL4, PPM1A, PPM1B, PPP1CA, PPP1CB, PPP1CC, PPP1R10, PPP1R12A, PPP2CA, PPP2R1A, PPP2R1B, PPP2R2A, PPP2R2B, PPP2R5E, PPT1, PRDX1, PRDX2, PRDX3, PRDX4, PRDX6, PRH2, PRIM1, PRIM2,
PRKAA1, PRKAG1, PRKAR2A, PRKCB, PRKCI, PRKCZ, PRKDC, PRMT1, PRMT5, PRP4K, PRPF19, PRPF3, PRPF31, PRPF38B, PRPF39, PRPF4, PRPF6, PRPF8, PRPH, PRPS2, PRRC2A, PRRC2C, PSMA2, PSMA3, PSMA4,
PSMA5, PSMA6, PSMA7, PSMB1, PSMB2, PSMB3, PSMB5, PSMB6, PSMC3, PSMC4, PSMC5, PSMC6, PSMD11, PSMD12, PSMD13, PSMD2, PSMD3, PSMD5, PSMD6, PSMD9, PSME3, PSMG1, PSMG2, PSPC1, PTBP1,
PTBP3, PTCD3, PTGES3, PTGS2, PTP4A3, PTPN11, PTRH2, PUF60, PUM3, PURA, PUS1, PUS7, PUS7L, PWP1, PYCR1, PYCR2, PYCR3, PYGB, QARS, QKI, QPCT, RAB10, RAB11A, RAB11B, RAB11FIP5,
RAB15, RAB18, RAB1A, RAB33B, RAB35, RAB39A, RAB3GAP2, RAB5C, RAB7A, RAC1, RACK1, RAD21, RAD50, RAD52, RAE1, RALA, RALY, RANBP1, RANBP2, RANBP6, RANGAP1, RAP1A, RAP1B, RAP2B, RARS1,
RARS2, RASAL3, RASSF1, RASSF5, RB1, RBBP4, RBBP6, RBM10, RBM12, RBM12B, RBM14, RBM15, RBM15B, RBM17, RBM19, RBM22, RBM26, RBM27, RBM28, RBM3, RBM34, RBM39, RBM42, RBMX, RBMXL2,
RCBTB1, RCC1, RCC2, RCN2, RDX, RECQL, RFC1, RFC2, RFC3, RFC4, RFC5, RNH1, RNMT, RNPS1, RO60, RPA1, RPA2, RPF2, RPL10, RPL10A, RPL10L, RPL11, RPL12, RPL13, RPL13A,
RPL14, RPL15, RPL17, RPL18, RPL18A, RPL19, RPL21, RPL22, RPL23, RPL23A, RPL24, RPL26, RPL26L1, RPL27, RPL27A, RPL28, RPL29, RPL3, RPL30, RPL31, RPL32, RPL35, RPL36, RPL36A, RPL37A,
RPL38, RPL4, RPL5, RPL6, RPL7, RPL7A, RPL7L1, RPL8, RPLP0, RPLP1, RPLP2, RPN1, RPN2, RPP30, RPP38, RPS10, RPS11, RPS12, RPS13, RPS14, RPS15, RPS15A, RPS16, RPS17, RPS18,
RPS19, RPS2, RPS20, RPS23, RPS24, RPS25, RPS26, RPS27, RPS28, RPS29, RPS3, RPS3A, RPS4X, RPS4Y1, RPS4Y2, RPS5, RPS6, RPS7, RPS8, RPS9, RPSA, RPTN, RRP1, RRP12, RRS1,
RSL1D1, RSU1, RTCA, RTCB, RTRAF, RUVBL1, RUVBL2, RXRB, S100A10, S100A11, S100A16, S100A7, S100A8, S100A9, SAE1, SAFB, SAFB2, SAG, SAMHD1, SAR1A, SAR1B, SARS1, SART1, SART3, SCAF4,
SCAP, SCRIB, SCYL2, SDAD1, SDC3, SDHA, SDHB, SEC22B, SEC23A, SEC23B, SEC24A, SEC24B, SEC24C, SEC31A, SEC31B, SEC61A1, SEC61B, SENP3, SEPSECS, SEPTIN11, SEPTIN2, SEPTIN7, SEPTIN9, SERBP1, SERPINB13,
SERPINB2, SERPINB3, SERPINB4, SET, SF1, SF3A1, SF3A2, SF3A3, SF3B1, SF3B2, SF3B3, SF3B4, SF3B5, SFN, SFPQ, SFXN1, SGPL1, SHMT1, SHMT2, SIN3A, SIPA1, SLC16A1, SLC1A3, SLC25A1, SLC25A11,
SLC25A13, SLC25A22, SLC25A3, SLC25A4, SLC25A5, SLC25A6, SLC27A2, SLC2A1, SLC3A2, SLFN5, SLIRP, SLK, SLTM, SMAP1, SMAP2, SMARCA4, SMARCA5, SMARCB1, SMARCC1, SMARCC2, SMC3, SMCHD1, SMU1, SMURF2, SNAP23,
SNAP29, SNCG, SND1, SNRNP200, SNRNP70, SNRPA, SNRPA1, SNRPB, SNRPB2, SNRPC, SNRPD1, SNRPD2, SNRPD3, SNRPE, SNRPG, SNU13, SOX15, SP100, SPATS2L, SPIN1, SPIN3, SPINDOC, SPTAN1, SPTBN1, SPTLC1,
SQSTM1, SREK1, SRI, SRM, SRP14, SRP9, SRPRA, SRPRB, SRPX, SRRM2, SRRT, SRSF1, SRSF10, SRSF11, SRSF2, SRSF3, SRSF4, SRSF5, SRSF6, SRSF7, SRSF9, SSB, SSBP1, SSR4, SSRP1,
ST13, STAT1, STAT5B, STAU1, STBD1, STIP1, STK3, STK38, STK4, STOM, STON2, STRAP, STRBP, STRN, STRN3, STX4, STXBP3, SUB1, SUMO1, SUMO2, SUPT16H, SUPT4H1, SUPT5H, SUPV3L1, SYF2,
SYNCRIP, SYNE1, TAB1, TAB3, TAF15, TAGLN2, TALDO1, TARDBP, TARS1, TARS2, TBC1D15, TBC1D2B, TBL2, TCEA1, TCOF1, TCP1, TDRD5, TECR, TEFM, TENM3, TET3, TEX10, TF, TFAM, TFB2M,
TFG, TFPI, TFRC, TGM1, TGM2, TGM3, THBS1, THOC1, THOC2, THOC6, THRAP3, THUMPD1, TIA1, TIAL1, TIMM50, TJP1, TJP2, TK1, TKT, TLN1, TMED10, TMEM109, TMEM160, TMEM214, TMOD3,
TMPO, TNRC6B, TONSL, TOP1, TOP2A, TOR1AIP1, TOX4, TP53, TPI1, TPM3, TPR, TRA2A, TRA2B, TRADD, TRAF6, TRAP1, TRAPPC3, TRIM21, TRIM25, TRIM28, TRIM29, TRIM41, TRMT112, TRMT2A, TRMT6,
TRMT61A, TRPV4, TRRAP, TSC22D1, TSLIG2, TSLIG3A, TSLIG3B, TSN, TSR1, TSR2, TTC9C, TTLL12, TTN, TUBA1A, TUBA1C, TUBA3C, TUBA4A, TUBA8, TUBB, TUBB1, TUBB2A, TUBB3, TUBB4A, TUBB4B, TUBB6,
TUBG1, TUFM, TXN, TYMS, U2AF1, U2AF2, U2SURP, UBA1, UBA52, UBAP2L, UBB, UBC, UBD, UBE2L3, UBE2M, UBE2N, UBE2NL, UBE3C, UBL5, UBR4, UBR5, UBTF, UFL1, UHRF1, UNC80,
UPF1, USP10, USP15, USP39, USP7, UTP14A, UTP18, UTP23, UTP3, VAMP8, VAPA, VARS2, VASP, VCAM1, VCL, VDAC1, VDAC2, VIM, VPS26A, VPS28, VPS35, VPS4A, VTN, WASF1, WASF2,
WBP2, WDFY3, WDR11, WDR26, WDR36, WDR45B, WDR48, WDR5, WDR77, WRAP73, WRNIP1, XPNPEP3, XPO1, XRCC1, XRCC5, XRCC6, XRN2, YAE1, YARS1, YARS2, YBX1, YBX2, YBX3, YES1, YLPM1,
YME1L1, YTHDC2, YTHDF2, YTHDF3, YWHAB, YWHAE, YWHAG, YWHAH, YWHAQ, YWHAZ, ZC3H11A, ZC3H15, ZC3H4, ZC3HAV1, ZC3HAV1L, ZCCHC3, ZCCHC8, ZFP91, ZFR, ZNF20, ZNF207, ZNF25, ZNF326, ZNF510, ZNF638,
ZNF787, ZRANB2, ZW10, ZYX

Link: http://www.ncbi.nlm.nih.gov/gene/4172
